Organism: Macaca mulatta
Source: Gene Ontology annotations
Aspect: biological process
Evidence codes: IEA electronic annotation

Genes annotated directly (1):
- ZBTB1 (zinc finger and BTB domain containing 1): involved in, IEA

GO term: positive regulation of pro-T cell differentiation
Any process that activates or increases the frequency, rate or extent of pro-T cell differentiation.
Identifier: GO:2000176
Synonyms: positive regulation of pro-T lymphocyte differentiation
Parent terms: is a positive regulation of T cell differentiation; is a positive regulation of lymphoid progenitor cell differentiation; is a regulation of pro-T cell differentiation
Regulates: positively regulates pro-T cell differentiation
